RPP0
Saccharomyces cerevisiae, Enrichr library PPI Hub Proteins

Set type: proteins that physically interact with the named protein or belong to its complex
Resource: http://amp.pharm.mssm.edu/X2K

Genes (258):
FSF1, YET1, TAF12, RPP2B, RPC40, UTP7, DPB3, RPL23A, ICE2, CGR1, AOS1, COQ4, RPO31, CDC28, CRD1, IMD3, ABP140, SEC23, ERG25, TYR1, PHB2, FUR4, ERV29, NHP2, FUN12,
RRP5, RGD1, NIP7, NHP6B, ARB1, SIR2, IMD4, CTR9, MCD1, MRD1, SLA1, YME2, MIS1, MRS4, KRI1, APE2, SCJ1, SEC7, CDC24, RPD3, ATP3, RPL2A, PCT1, VID24, COX15,
YBP1, CHS2, SER2, BET3, SEN1, MDJ1, ARC40, SUR2, BFR2, RRS1, MSH3, ALD6, PIC2, IXR1, CCR4, KRR1, PUF6, RTS2, PHO86, LYS12, AAC3, TAF1, AIM45, SET2, LCB2,
OLE1, ERP1, FAL1, HMO1, HRP1, RPA2, SDA1, NCL1, GLT1, RAP1, RPA12, NAM9, MCM5, EGD2, MYO4, AHP1, NOG1, PBP1, CHS5, PDR12, EDE1, SEC31, BRX1, POL12, NTH1,
RIX7, YTM1, CSE1, PIM1, NUP188, RAD3, RSR1, UGP1, HSP26, BEM1, SCS7, NOP4, SUP35, KIN82, PWP2, SSC1, NPA3, BUD22, BFR1, RPP1B, FAP1, KTR3, RSA3, FUN19, CCL1,
NHP6A, EFT1, SMC3, PUS1, DED81, RAD16, STE2, ORC1, ECM1, BEM2, ILV2, PUF3, NIF3, SKI3, SUA7, SQT1, NOP13, SAW1, ELO3, SWI1, RPP1A, SWD3, TIF6, ARP7, KGD1,
UTP6, DBP6, UTP10, SFR1, SPT7, ACS2, SLC1, RBG2, GCD14, HHF1, KRE33, ARP9, RLI1, MNP1, TCB3, RAI1, RPP2A, APL2, UFD4, RNA14, SYC1, GPT2, YNK1, HRB1, SMY2,
RPL18A, SSE1, CIC1, LAC1, RVB2, APL3, SYS1, APM1, EAF3, FPR4, BOI2, BCH1, SFB2, NMD5, ATG9, ENO2, GCN5, IFA38, PRP43, SCP160, RGI1, GAR1, NAN1, TSC13, ERD2,
JJJ1, LSG1, SND3, NMD3, KAP104, PDR15, SNF6, OXA1, TEF4, PWP1, ESF1, GCN1, MTR4, RSC3, ARD1, DBP8, COX13, UBP14, YOR1, HXT7, RSC8, NSR1, POL32, SNL1, HTB1,
ARO1, MOT1, VPH1, HRK1, CBF5, TIF4631, MAK5, ARF2, CPA2, HCA4, MSS116, PCS60, ARX1, SEC16, LSM3, MAK21, NOT3, PIN4, RTS1, MFT1, UBP3, SSZ1, PTA1, RRP46, SBP1,
HYP2, NCE102, ATG18, SMX3, POR1, TPD3, TRS20, NOC2
